Abnormal Fluid Regulation MP:0001784
Mus musculus, Enrichr library MGI Mammalian Phenotype Level 4 2024

Set type: genes associated with a phenotype
Resource: http://www.informatics.jax.org/

Genes (15):
Cftr, Snta1, Slc27a4, Tgif1, Trpv4, Slc12a1, Aqp4, Nfat5, Aqp5, Adgrg2, Aqp8, Pkd1, Lpar4, Cd63, Tgfb1
